Organism: Nakaseomyces glabratus CBS 138
Source: Gene Ontology annotations
Aspect: cellular component
Evidence codes: IEA electronic annotation

Genes annotated directly (3):
- CAGL0F07381g: part of, IEA
- ANC1: part of, IEA
- CAGL0L00297g: part of, IEA

GO term: transcription factor TFIID complex
A complex composed of TATA binding protein (TBP) and TBP associated factors (TAFs); the total mass is typically about 800 kDa. Most of the TAFs are conserved across species. In TATA-containing promoters for RNA polymerase II (Pol II), TFIID is believed to recognize at least two distinct elements, the TATA element and a downstream promoter element. TFIID is also involved in recognition of TATA-less Pol II promoters. Binding of TFIID to DNA is necessary but not sufficient for transcription initiation from most RNA polymerase II promoters.
Identifier: GO:0005669
Parent terms: is a RNA polymerase II transcription regulator complex; part of RNA polymerase II, holoenzyme
